microRNA set: CAAAUCU
Species: Homo sapiens
Database: miEAA, miRBase Seed family mature

microRNAs (1):
- hsa-miR-4762-5p
